Organism: Homo sapiens
Source: Enrichr library DisGeNET
Set type: genes associated with a disease
Resource: https://www.disgenet.org

Genes (13):
- CYP2E1 (cytochrome P450 family 2 subfamily E member 1)
- MRC1 (mannose receptor C-type 1)
- CFTR (CF transmembrane conductance regulator)
- FOXP3 (forkhead box P3)
- LEP (leptin)
- AKR1A1 (aldo-keto reductase family 1 member A1)
- UGT1A6 (UDP glucuronosyltransferase family 1 member A6)
- CYP2C9 (cytochrome P450 family 2 subfamily C member 9)
- FEV (FEV transcription factor, ETS family member)
- MICA (MHC class I polypeptide-related sequence A)
- ADH1C (alcohol dehydrogenase 1C (class I), gamma polypeptide)
- CHGA (chromogranin A)
- SCN5A (sodium voltage-gated channel alpha subunit 5)

Gene list: Gastrointestinal symptom
